Congenital Bilateral Cataracts
Homo sapiens, DisGeNET, all sources

UMLS: C3277059
Class: Disease or Syndrome

Score below 0.1, mostly text-mined (8):
CRYGS, CYP27A1, GALK1, GJA3, INS, SORD, HMGA2, SPTLC1
